# ZNF710 (zinc finger protein 710)

Organism: Homo sapiens
Source: ChEA3, GTEx co-expression library
Content: the 300 genes whose expression follows the factor's most closely across GTEx samples

Co-expressed genes (300):
CPA1, TECPR1, BHLHA15, CEL, PRSS3, SLC38A5, PTF1A, CPB1, KLK1, IL22RA1, CELA3A, PNLIPRP1, PDX1, CTRB1, SERPINI2, GP2, KSR1, KIRREL2, MNX1-AS2, CFTR, COMTD1, SPINK1, XPNPEP1, SCTR, CELA2A,
BICDL2, CUZD1, RBPJL, CELA3B, RAB3D, PRSS1, CPA2, TPST2, MNX1, PLA2G1B, LINC01829, CTRL, SYCN, IMPA2, CLPS, NR5A2, PPP2R2D, CTRB2, TC2N, CTRC, INS, LFNG, TRPV6, CELP, PLXNA2,
EPB41L4B, LINC02532, SLC43A1, PDIA2, CELA2B, ERICH5, PRELID1, ARPIN, TRABD, ERO1B, BNIP3, RHOXF1P1, HOMER2, AQP12B, CLDN10, FAM3B, SLC39A5, FKBP11, ZNF524, LHFPL5, SLC4A4, PDCD4, PSMD6, TAS2R41, TRHDE,
GCG, PNLIP, AMY2B, SLC30A8, TIMCC, HSD17B8, ERP27, GPR150, SLC30A2, PGGHG, PRSS16, TMED11P, RNF186, LINC00319, MKNK1, FAAH2, SRPRB, PWWP2B, ERN1, CFTR-AS1, LINC00339, REG1A, SEL1L, FBXW12, SLC25A45,
SYTL1, WDFY2, NOA1, ZNF98, DHRS12, AQP12A, ANXA4, GPT2, NEURL3, TMED6, CATSPERB, ARSL, NLE1, POLR1D, TPRN, ZDHHC12, PLEKHH3, CLPSL2, ATF6, EIF4EBP1, LINC00671, TMEM52, SMPDL3B, GUCA1C, RAB24,
PKHD1, GMNN, ANKRD62, SLC67A2, AMY2A, RAB11FIP1, SLC35E1, VPS51, MNX1-AS1, SERPINB1, IFITM5, TMEM238, PYCR1, MAP3K21, LNX2, TBC1D30, CDRT15P3, GLP1R, AQP8, SERP1, KCNK16, FBXL8, UBE2R2-AS1, NOB1, GPR119,
ZNF33B, P4HB, HM13, ZNF503-AS1, OSBPL2, TIFA, FAM87A, TMEM97, LARGE2, ONECUT1, EIF2AK3, DCDC2, GFI1, PRDX4, PAFAH2, FAM174B, CERS4, MARK2, ST6GALNAC4, SRPRA, SH3YL1, NAA16, LINC01238, AKR7A3, LINC01237,
GNMT, PLPP6, FOXA3, PGCKA1, GATM, G6PC2, SLC9A7P1, RASEF, BORCS6, ZBTB42, MED16, TM7SF3, CREB3L1, ARHGEF38, GAREM1, SLC49A4, GALNT3, COPZ1, PPP1CA, YDJC, MIR217, ARF5, LMF2, OR4D5, BCAT1,
GCAT, PLPP5, LGR4, NBEAL2, LINC01942, ASCL5, OR6M1, SEC61B, MRPS34, SH2D3A, DCAF11, RETREG3, MAGI2-AS3, PSMD6-AS2, POU5F1, FSCN2, IRAK4, CCDC186, CRB3, CRACR2B, EGF, NPHS1, PGAP6, ZNF787, LINC02347,
MINDY1, APPL1, REG3G, PACSIN2, REG1B, MGAT4A, GRB10, NOMO1, ALG5, SLC35A2, WDR91, GATC, SEC23B, RNPEPL1, N4BP2, OR6T1, ZNF622, SYBU, SPART, FKBP9P1, MPV17L, EEF1B2, ESRP1, NFE2L3, MPDZ,
ABHD18, LINC01143, SGCE, LLGL2, VAMP8, KDF1, ANXA9, MT-ND4, ZFPM1, TMED3, PSEN2, CHST4, NSUN5, BCKDK, CLPSL1, ENTPD7, SLC50A1, DLG3, RINL, LHFPL6, SND1, SLC35G1, CBX4, TMED9, RFT1,
SRPK1, OR10AC1, EXOSC5, COASY, GRPR, TCIRG1, TMEM125, PABPC4, UBE2F, XKR8, ELMO3, C2CD4B, IL32, NOMO3, CYB561D1, SSR2, ZNF706, XBP1, RPH3AL, BACE1, NUDT22, DPM2, LGALS2, KIAA1549, OR8D4
